Organism: Caenorhabditis elegans
Source: GTRD 18.06
Method: at least one ChIP-seq meta-cluster of the factor in the promoter, -1000 to +100 bp from the transcription start site

Bound genes (93):
rpl-18A, C32D5.8, rpl-15, tbg-1, C33G3.12, ego-1, gmps-1, K01G5.10, F02E9.5, hsr-9, F44E5.4, K07D4.2, F32D8.13, larp-1, K11H12.12, rpl-3, set-21, xbp-1, ifet-1, D1005.4, F44E5.5, F56F3.10, Y65B4BR.10, Y43F8B.2, C51F7.3,
F54C9.14, 21ur-13616, rps-3A, Y39B6A.43, his-37, ZK994.7, cct-8, rpl-7A, nrde-2, K11H12.8, W05B2.8, 21ur-2469, F56F3.11, F59B1.8, rpl-35, sec-61.G, kola-2, zfp-1, ztf-7, wip-1, M02F4.t2, T03F7.14, 21ur-13, Y55F3AR.2, F46B6.15,
serp-1.1, fil-2, T27A8.8, Y17G9B.5, K11H12.13, 21ur-14981, cap-2, ZC204.14, dhs-25, unc-108, nhl-2, C33G3.t2, tag-340, eelo-2, C51F7.4, vps-60, D1005.10, 21ur-4887, rpac-19, M02F4.t1, F26F4.14, wwp-1, ttc-7, 21ur-8108, rpa-2,
K08F11.7, atad-3, T06C12.16, pmp-2, 21ur-12496, tasp-1, ddp-1, cyc-2.1, Y24D9A.9, Y24D9A.10, mog-4, duxl-1, iff-2, rps-19, T03F7.8, F54C9.12, ZK994.t2, Y25C1A.8

Factor: B3GWA6
